dense core granule membrane
Homo sapiens, Gene Ontology annotations

The lipid bilayer surrounding a dense core granule.

Identifier: GO:0032127
Synonyms: dense core vesicle membrane
Parent terms: is a secretory granule membrane; part of dense core granule
Child terms with annotated genes: neuronal dense core vesicle membrane (4)
Aspect: cellular component
Evidence codes: IDA direct assay; IEA electronic annotation; NAS non-traceable author statement

Genes annotated directly (3):
- ADAM8 (ADAM metallopeptidase domain 8): located in, IDA PMID:17548643
- SYT4 (synaptotagmin 4): located in, NAS PMID:26750488
- VPS13C (vacuolar protein sorting 13 homolog C): located in, IEA

Further genes annotated to more specific terms (3):
CADPS, KIF1A, SYT5
